Transport of organic anions
Homo sapiens, Harmonizome dataset Reactome Pathways 2014

Link: http://www.reactome.org/PathwayBrowser/#/R-HSA-879518
Set type: pathway

Genes (11):
SLCO4A1, ALB, SLCO4C1, SLCO2B1, SLCO2A1, SLCO1B1, SLCO3A1, SLCO1C1, SLCO1A2, AVP, SLCO1B3
